# TSPAN2

Organism: Homo sapiens
Source: Harmonizome dataset Pathway Commons Protein-Protein Interactions
Set type: interacting protein
Association: protein-protein associations from low-throughput or high-throughput protein-protein interaction data
Measurement: association by data aggregation

tetraspanin 2. The protein encoded by this gene is a member of the transmembrane 4 superfamily, also known as the tetraspanin family. Most of these members are cell-surface proteins that are characterized by the presence of four hydrophobic domains. The proteins mediate signal transduction events that play a role in the regulation of cell development, activation, growth and motility. Alternative splicing results in multiple transcript variants encoding different isoforms. [provided by RefSeq, Apr 2015] (NCBI Entrez Gene Database, 10100)

Genes (1):
FOS

Link: http://www.ncbi.nlm.nih.gov/gene/10100
